URADL
Caenorhabditis elegans, Alliance of Genome Resources curated wild-type expression

Ring motor neuron

Identifier: WBbt:0004940
Parent terms: is a URA; is a head neuron; part of anterior ganglion (post)

Genes expressed here (43):
- ace-3 (Carboxylic ester hydrolase): (Nematoda Life Stage, in situ reporter) PMID:26705699
- ace-4 (Carboxylic ester hydrolase): (Nematoda Life Stage, in situ reporter) PMID:26705699
- acr-2 (Acetylcholine receptor subunit beta-type acr-2): (Nematoda Life Stage, in situ reporter) PMID:33378642
- acr-5 (Acetylcholine receptor subunit alpha-type acr-5): (Nematoda Life Stage, in situ reporter) PMID:33378642
- ceh-100 (Homeobox domain-containing protein): (L4 larva Ce, expression assay) PMID:32814896
- ceh-21 (Homeobox protein ceh-21): (L4 larva Ce, in situ reporter) PMID:32814896
- ceh-30 (Homeobox protein ceh-30): (L4 larva Ce, in situ reporter) PMID:32814896
- ceh-31 (Homeobox protein ceh-31): (L4 larva Ce, in situ reporter) PMID:32814896
- ceh-38 (Homeobox protein ceh-38;One cut domain family member): (L4 larva Ce, in situ reporter) PMID:32814896
- ceh-39 (Homeobox protein ceh-39): (L4 larva Ce, in situ reporter) PMID:32814896
- ceh-41 (Homeobox domain-containing protein): (L4 larva Ce, in situ reporter) PMID:32814896
- ceh-44 (Homeobox protein cut-like ceh-44): (L4 larva Ce, expression assay) PMID:32814896
- ceh-48 (One cut domain family member): (L4 larva Ce, in situ reporter) PMID:32814896
- ceh-58 (Homeobox domain-containing protein): (L4 larva Ce, expression assay) PMID:32814896
- ceh-74 (Homeobox domain-containing protein): (L4 larva Ce, in situ reporter) PMID:32814896
- ceh-82 (Homeobox domain-containing protein): (L4 larva Ce, in situ reporter) PMID:32814896
- ceh-88 (Homeobox domain-containing protein): (L4 larva Ce, in situ reporter) PMID:32814896
- ceh-89 (Homeodomain-only protein): (L4 larva Ce, expression assay) PMID:32814896
- cfi-1 (AT-rich interactive domain-containing protein cfi-1): (Nematoda Life Stage, immunohistochemistry) PMID:11959845
- cho-1 (High-affinity choline transporter 1): (Nematoda Life Stage, in situ reporter) PMID:26705699
- daf-9 (3-ketosteroid oxygenase;Cytochrome P450): (Nematoda Life Stage, in situ reporter) PMID:11782415
- dop-6 (G-protein coupled receptors family 1 profile domain-containing protein): (Nematoda Life Stage, in situ reporter) PMID:33378642; (Nematoda Life Stage, in situ reporter) PMID:27984591
- egl-43 (Zinc finger protein egl-43): (Nematoda Life Stage, immunohistochemistry) PMID:10049362
- exc-7 (RRM domain-containing protein): (newly molted young adult hermaphrodite Ce, expression assay) PMID:32550450
- flp-21 (GLGPRPLRF-amide): (Nematoda Life Stage, in situ reporter) PMID:14555955; (Nematoda Life Stage, in situ reporter) PMID:15236235; 1 more
- flp-22 (SPSAKWMRF-amide 3): (Nematoda Life Stage, in situ reporter) PMID:15236235
- flp-32 (FMRF-Like Peptide): (Nematoda Life Stage, in situ reporter) PMID:33378642
- frpr-18 (FMRFamide peptide receptor frpr-18): (Nematoda Life Stage, in situ reporter) PMID:27585848
- glr-4 (GLutamate Receptor family (AMPA)): (Nematoda Life Stage, in situ reporter) PMID:33378642; (Nematoda Life Stage, in situ reporter) PMID:11222641
- glr-5 (GLutamate Receptor family (AMPA)): (Nematoda Life Stage, in situ reporter) PMID:11222641
- glr-8 (Ionotropic glutamate receptor L-glutamate and glycine-binding domain-containing protein): (Nematoda Life Stage, in situ reporter) PMID:33378642
- lgc-38 (Gamma-aminobutyric acid receptor subunit beta): (Nematoda Life Stage, in situ reporter) PMID:27740909
- lim-7 (LIM/homeobox protein lim-7): (Nematoda Life Stage, in situ reporter) PMID:19116151
- lin-41 (Protein lin-41): (Nematoda Life Stage, expression assay) PMID:35622497
- nlg-1 (Carboxylesterase type B domain-containing protein;Neuroligin-1): (Nematoda Life Stage, in situ reporter) PMID:21611156; (Nematoda Life Stage, in situ reporter) PMID:20083577
- ocr-2 (Ion transport domain-containing protein): (Nematoda Life Stage, in situ reporter) PMID:33378642
- sox-2 (HMG box domain-containing protein;Transcription factor sox-2): (Nematoda Life Stage, in situ reporter) PMID:26341465; (Nematoda Life Stage, RNA in situ) PMID:26153233
- srh-15 (Serpentine Receptor, class H): (Nematoda Life Stage, in situ reporter) PMID:33378642
- unc-103 (Cyclic nucleotide-binding domain-containing protein;Potassium voltage-gated channel unc-103): (Nematoda Life Stage, in situ reporter) PMID:16399684
- unc-17 (Vesicular acetylcholine transporter unc-17): (Nematoda Life Stage, in situ reporter) PMID:33378642; (Nematoda Life Stage, in situ reporter) PMID:26705699
- unc-7 (Innexin;Innexin unc-7): (Nematoda Life Stage, in situ reporter) PMID:19621339
- unc-86 (Transcription factor unc-86): (Nematoda Life Stage, in situ reporter) PMID:33378642; (Nematoda Life Stage, immunohistochemistry) PMID:2257628; 1 more
- unc-9 (Innexin;Innexin unc-9): (Nematoda Life Stage, in situ reporter) PMID:19621339
